non-syndromic X-linked intellectual disability 72
Xenopus laevis, Alliance of Genome Resources disease annotations

A non-syndromic X-linked intellectual disability that has material basis in hemizygous mutation in the RAB39B gene on chromosome Xq28.

Identifier: DOID:0112059
Synonyms: INTELLECTUAL DISABILITY, X-LINKED 72; MRX72; XLID72; X-linked intellectual developmental disorder 72; X-linked mental retardation 72
Parent terms: is a non-syndromic X-linked intellectual disability; is a X-linked recessive disease
Evidence codes: IEA electronic annotation

Associated genes (2):
- rab39b.L (RAB39B, member RAS oncogene family L homeolog): implicated via orthology, IEA based on RAB39B (Hsa)
- rab39b.S (RAB39B, member RAS oncogene family S homeolog): implicated via orthology, IEA based on RAB39B (Hsa)
